Organism: Xenopus laevis
Source: Alliance of Genome Resources disease annotations
Evidence codes: IEA electronic annotation

Associated genes (1):
- exosc1.L (exosome component 1 L homeolog): implicated via orthology, IEA based on EXOSC1 (Hsa)

Disease: pontocerebellar hypoplasia type 1F
A pontocerebellar hypoplasia type 1 characterized by hypotonia, global developmental delay, poor overall growth, and dysmorphic facial features that has material basis in homozygous or compound heterozygous mutation in the EXOSC1 gene on chromosome 10q24.1.
Identifier: DOID:0112331
Synonyms: PCH1F
Parent terms: is a autosomal recessive disease; is a pontocerebellar hypoplasia type 1
